# Tonsil-L2-csMBC FCRL4+

Organism: Homo sapiens
Source: Enrichr library Azimuth 2023
Set type: marker genes of a cell type
Resource: https://azimuth.hubmapconsortium.org/

Genes (9):
CD52 EFHD2 FGR PTAFR RUNX3 S100PBP SH3BGRL3 THEMIS2 TNFRSF1B
